Organism: Homo sapiens
Source: ChEA3 tissue library, endocrine glands
Content: genes co-expressed with the factor in samples of this tissue

Co-expressed genes (300):
OPLAH, SUN2, PELI3, WDTC1, NRG2, OS9, GSTM1, CAND2, TMEM61, MARK1, PDE4DIP, CCDC9, ARHGEF10L, RAB43, WI2-1896O14.1, LMNTD2, ZNF205, BAG3, EFS, MYBPC2, GALNT11, ANO5, MAST2, MITF, PINK1,
FBP2, CSNK1G2, ARHGEF25, UNC119B, ACO2, PPP2R5B, STUB1, RETREG1, CEP131, FHL1, ZNF653, RIPOR1, KIF1C, KRABD3, ZMYND15, MAP3K3, VPS26B, CDRT15P1, RP11-307N16.6, SMAD1, ATP13A1, HCAR2, CASC3, COBL, TRIOBP,
AP1B1, ENPP4, HCAR3, DCTN1, PARD6A, OVOL1, FBXW5, DEXI, NT5C1B, TDRD7, TAB3, LAMB2, NUCB1, CNOT12, STEAP3, PRRG2, NFIC, KAT2B, CHRND, IL15RA, DDRGK1, KRT13, NEURL4, ANG, EFCAB14,
KEAP1, NDRG2, RPTOR, TCAF2P1, ABHD8, CD59, THRA, ZNF777, KCNJ12, DAGLA, RIMS3, SMO, DDX54, CNTN4, MAP7, MARK2, WEE2, CAB39L, CCDC61, CCDC181, PTPN23, SPTBN2, MIOS, YAP1, MLEC,
INTS1, DDX23, PLEKHG6, SPTB, PPP1R12C, ZFP41, BRINP3, PFKM, XIRP2, KCNE2, RAP1A, DHX40, WNK2, WDR24, AC013461.1, NPR1, ATP6AP2, ZDHHC7, CBLC, C1orf21, CMTR1, NDST2, PNPLA6, USP35, SLC6A1,
ATP7B, CCDC86, PPP6R1, TMEM139, IDSP1, PACSIN2, MYOT, RNF123, SLC12A7, KCNJ13, MIR1199, ZBTB45P1, ACVR1B, ZBTB45P2, ARHGEF37, GLS, PEX5, MEF2D, FBLN1, RCBTB1, GAK, INO80B, TAB1, MAPK8IP1, ZNF219,
JAKMIP1, STS, COL4A6, PAM, PCYT2, PITPNM1, TMEM184B, CCAR2, GPR88, STXBP5, N4BP3, GLTPD2, SECTM1, LRRC10B, CNNM3, KIAA1549L, PPP1R9B, EEIG1, CSDE1, RAI2, PGAM2, ZNF316, RARRES2, MAP7D1, HMCES,
DTNB, RAB15, CDIPT, TMEM129, CITED2, TMEM102, RP11-50E11.2, PIEZO1, KCNJ8, MBD2, STX19, MYH1, VPS9D1, ALG12, POLRMT, MIPEP, FAM13A, ANXA11, CHD3, ZDHHC1, LIAT1, DNAJC5, HNRNPUL2-BSCL2, RAB11FIP3, HOXB2,
RP11-434D12.1, RGP1, DNAAF19, MYO18A, CIC, CCDC192, SPTBN4, SELENON, TC2N, SH3BP1, RIBC1, RP11-274B21.12, ZNF775, MBP, LEMD2, SLC71A2, PCBP4, DES, VIPR1, ZNF30, DRC10, IFT54, KLC2, MARCHF10, AC213203.1,
KCNH8, ALDH3B2, CAST, PPP3CC, SYCP2L, SH3BP5L, ARTN, TBL3, PLCB1, DLG2, FBP1, TOM1, PHF24, PTCHD3P1, CCDC47, DHRS13, LMTK1, TDRKH, GAS6, ODAM, SLC29A2, PC, PXN, RBM11, TTC36,
DDX41, HIP1R, ZNF513, C6orf47, FMO2, XXBAC-BPG181B23.6, FAM86C1P, TSLP, UPK3A, ATP2A1, ADHFE1, MAN2A2, TBC1D14, ANKRD18EP, EPN3, PTH, CD4, TAOK2, SCMH1, REPIN1, AC068279.3, RPS6KA1, RXRA, STK25, CYB561,
CYP7B1, FAM90A2P, UNC45B, GMIP, TP53TG3D, FAM27B, CTIF, TMED10P2, GAA, PLCL1, CTD-2331H12.5, PPP1R35, ZNF174, SSRP1, SLC7A8, GLIS2, AC108938.5, SREBF2, KLF17P2, RCAN2, GPR162, NAA80, LRP10, NPM2, POU2AF2

Transcription factor: ESRRA (estrogen related receptor alpha)
